Set: NCC010
Species: Homo sapiens
Database: Harmonizome dataset COSMIC Cell Line Gene CNV Profiles
Description: cell line derived from -666 (Catalogue of Somatic Mutations In Cancer)
Set type: cell line
Association: gene-cell line associations by copy number variation of gene across cell lines
Measurement: copy number variation by microarray

Low copy number (2):
- TMPRSS11E (transmembrane serine protease 11E)
- REREP3 (arginine-glutamic acid dipeptide repeats pseudogene 3)
